Organism: Macaca mulatta
Source: Gene Ontology annotations
Aspect: molecular function
Evidence codes: IEA electronic annotation

Genes annotated directly: enables, IEA (5):
ACKR2 ACKR5 CTLA4 NPR3 TNFRSF6B

GO term: receptor decoy activity
Binding and sequestering a specific receptor ligand to prevent it from binding to its regular receptor.
Identifier: GO:0140319
Synonyms: decoy receptor
Parent terms: is a molecular sequestering activity
